Organism: Saccharomyces cerevisiae S288C
Source: Saccharomyces Genome Database phenotype annotations

Genes whose perturbation gives this phenotype (23):
- CSR2 (Csr2p): null, classical genetics PMID:16020778
- SCP1 (Scp1p): null, systematic mutation set PMID:27711131
- UBR2 (putative ubiquitin-protein ligase UBR2): null, classical genetics PMID:16020778
- VBA1 (Vba1p): null, classical genetics PMID:16020778
- RSA1 (Rsa1p): null, classical genetics PMID:16020778
- HOS2 (histone deacetylase HOS2): null, systematic mutation set PMID:27711131
- SOD1 (superoxide dismutase SOD1): null, systematic mutation set PMID:27711131
- MTC4 (Mtc4p): null, systematic mutation set PMID:27711131
- MDM38 (ribosome-binding protein MDM38): null, classical genetics PMID:17541427
- ERG4 (delta(24(24(1)))-sterol reductase): null, classical genetics, stain specific with increased resistance in the S288C background, but normal levels of resistance in PMID:27711131
- MTC6 (Mtc6p): null, systematic mutation set PMID:27711131
- NDI1 (NADH-ubiquinone reductase (H(+)-translocating) NDI1): null, classical genetics PMID:16020778
- EAF7 (Eaf7p): null, classical genetics PMID:16020778
- MDM32 (Mdm32p): null, classical genetics PMID:16020778
- EPO1 (Epo1p): null, systematic mutation set PMID:27711131
- GAL83 (Gal83p): null, systematic mutation set PMID:27711131
- MTC2 (Mtc2p): null, systematic mutation set PMID:27711131
- ERG6 (sterol 24-C-methyltransferase): null, classical genetics, stain specific with increased resistance in the S288C background, but not in W303 PMID:27711131; null, systematic mutation set PMID:27711131
- PEX6 (AAA family ATPase peroxin 6): null, systematic mutation set PMID:27711131
- YHM2 (Yhm2p): null, systematic mutation set PMID:27711131
- MDM31 (Mdm31p): null, classical genetics PMID:16020778; null, systematic mutation set PMID:27711131
- MDM36 (Mdm36p): null, systematic mutation set PMID:27711131
- ERG24 (delta(14)-sterol reductase): null, systematic mutation set PMID:27711131

Phenotype: resistance to chemicals: increased (nigericin)
Parent terms: is a resistance to chemicals: increased
